GO term: morphogenesis of embryonic epithelium
Species: Macaca mulatta
Database: Gene Ontology annotations
Description: The process in which the anatomical structures of embryonic epithelia are generated and organized.
Identifier: GO:0016331
Parent terms: is a morphogenesis of an epithelium; is a embryonic morphogenesis
Child terms with annotated genes: embryonic epithelial tube formation (31); neural fold formation (1); optic cup morphogenesis involved in camera-type eye development (2); establishment or maintenance of polarity of embryonic epithelium (1)
Aspect: biological process
Evidence codes: IBA biological aspect of ancestor; IEA electronic annotation

Genes annotated directly (2):
- KDF1 (keratinocyte differentiation factor 1): involved in, IEA
- TBX18 (T-box transcription factor 18): involved in, IBA

Further genes annotated to more specific terms (33):
A0A1D5QGH4, BCL10, BMP7, DEAF1, FOLR1, FUZ, GATA3, GREM1, GRHL3, HES5, IRX1, IRX2, IRX3, KDM2B, LRP2, MTHFD1, MTHFD1L, NOG, OSR1, PALS1, PHACTR4, PLXNB2, PRICKLE1, PTCH1, RALA,
SEMA4C, SIX1, SOX11, SOX9, TGFB1, TGFB2, TRAF6, VASP
